Phenotype: enhanced long-term potentiation
Species: Mus musculus
Database: Mouse Genome Informatics, Mammalian Phenotype annotations of single-gene genotypes
Description: greater than the normal persistent robust synaptic response induced by synchronous stimulation of pre- and postsynaptic cells
Identifier: MP:0003008
Synonyms: enhanced long term potentiation; enhanced LTP
Parent terms: is a abnormal long-term potentiation

Genes whose perturbation gives this phenotype (69):
- Adap1 (ArfGAP with dual PH domains 1): Adap1<tm1.1Ryya>/Adap1<tm1.1Ryya> PMID:33139322
- Adgrb1 (adhesion G protein-coupled receptor B1): Adgrb1<tm1Egvm>/Adgrb1<tm1Egvm> PMID:25751059
- Aff2 (AF4/FMR2 family, member 2): Aff2<tm1Dln>/Y PMID:11923441
- Akap5 (A kinase anchor protein 5): Akap5<tm1Mdaq>/Akap5<tm1Mdaq> PMID:23100425
- Ap3m2 (adaptor-related protein complex 3, mu 2 subunit): Ap3m2<tm1Ohno>/Ap3m2<tm1Ohno> PMID:15492041
- Arc (activity regulated cytoskeletal-associated protein): Arc<tm1.1Kuhl>/Arc<tm1.1Kuhl> PMID:17088210
- Arhgef9 (CDC42 guanine nucleotide exchange factor 9): Arhgef9<tm1.1Betz>/Y PMID:17690689
- Atad1 (ATPase family, AAA domain containing 1): Atad1<tm1.1Vdaw>/Atad1<tm1.1Vdaw> PMID:21496646
- Baiap2 (brain-specific angiogenesis inhibitor 1-associated protein 2): Baiap2<Gt(XG757)Byg>/Baiap2<Gt(XG757)Byg> PMID:19193906
- Btbd9 (BTB domain containing 9): Btbd9<Gt(RRE078)Byg>/Btbd9<Gt(RRE078)Byg> PMID:22536397
- C3 (complement component 3): C3<tm1Crr>/C3<tm1Crr> PMID:26400934
- Ca1 (carbonic anhydrase 1): Car1<tm1.1Nju>/Car1<tm1.1Nju> PMID:37013604
- Cacnb3 (calcium channel, voltage-dependent, beta 3 subunit): Cacnb3<tm1Hssh>/Cacnb3<tm1Hssh> PMID:18339621
- Camk2a (calcium/calmodulin-dependent protein kinase II alpha): Camk2a<tm4Sva>/Camk2a<tm4Sva> PMID:17660813
- Ccr7 (C-C motif chemokine receptor 7): Ccr7<Gt(hpk)Byg>/Ccr7<Gt(hpk)Byg> PMID:9825957
- Cd247 (CD247 antigen): Cd247<tm1Lov>/Cd247<tm1Lov> PMID:11118151
- Cdh2 (cadherin 2): Cdh2<tm1.1Ayki>/Cdh2<tm1.1Ayki> PMID:33494786
- Chrd (chordin): Chrd<tm1Emdr>/Chrd<tm1Emdr> PMID:17634368
- Chrna2 (cholinergic receptor nicotinic alpha 2 subunit): Chrna2<tm1.1Slot>/Chrna2<tm1.1Slot> PMID:28507032
- Clstn1 (calsyntenin 1): Clstn1<tm1.1Uge>/Clstn1<tm1.1Uge> PMID:24966372
- Cnr1 (cannabinoid receptor 1): Cnr1<tm1.1Ltz>/Cnr1<tm1.1Ltz> PMID:12152079; Cnr1<tm1Map>/Cnr1<tm1Map> PMID:10619457
- Del(16Es2el-T10)2Bld: Del(16Es2el-T10)2Bld/+ PMID:23055483
- Dgcr8 (DGCR8, microprocessor complex subunit): Dgcr8<Gt(XH157)Byg>/Dgcr8<+> PMID:23055483
- Dlg4 (discs large MAGUK scaffold protein 4): Dlg4<tm1Grnt>/Dlg4<tm1Grnt> PMID:12427827; Dlg4<tm1Rlh>/Dlg4<tm1Rlh> PMID:17148601; Dlg4<tm2.1Grnt>/Dlg4<tm2.1Grnt> PMID:14980210; 1 more
- Eif4g1 (eukaryotic translation initiation factor 4, gamma 1): Eif4g1<em1Bjbl>/Eif4g1<em1Bjbl> PMID:31999954
- Fmr1 (fragile X messenger ribonucleoprotein 1): Fmr1<tm1.2Cidz>/Y PMID:19103683
- Gal (galanin and GMAP prepropeptide): Gal<tm1Wyn>/Gal<tm1Wyn> PMID:10934278
- Gfap (glial fibrillary acidic protein): Gfap<tm1Mes>/Gfap<tm1Mes> PMID:8692820
- Gria2 (glutamate receptor, ionotropic, AMPA2 (alpha 2)): Gria2<tm1Rod>/Gria2<tm1Rod> PMID:8938126
- Grik1 (glutamate receptor, ionotropic, kainate 1): Grik1<tm1Sfh>/Grik1<tm1Sfh> PMID:15673679
- Grin2b (glutamate receptor, ionotropic, NMDA2B (epsilon 2)): Grin2b<tm1.1Nhk>/Grin2b<tm1.1Nhk> PMID:23201971
- Hdac2 (histone deacetylase 2): Hdac2<tm1.2Rdp>/Hdac2<tm1.2Rdp> PMID:19424149
- Icam5 (intercellular adhesion molecule 5, telencephalin): Icam5<tm1(cre)Mmsh>/Icam5<tm1(cre)Mmsh> PMID:11135016
- Itpka (inositol 1,4,5-trisphosphate 3-kinase A): Itpka<tm1Hssh>/Itpka<tm1Hssh> PMID:10454357
- Kcnab1 (potassium voltage-gated channel, shaker-related subfamily, beta member 1): Kcnab1<tm1Sva>/Kcnab1<tm1Sva> PMID:15530391
- Kcnip3 (Kv channel interacting protein 3, calsenilin): Kcnip3<tm1Bux>/Kcnip3<tm1Bux> PMID:14534243
- Kif3b (kinesin family member 3B): Kif3b<tm1Noh>/Kif3b<+> PMID:31746486
- Lama2 (laminin, alpha 2): Lama2<dy-2J>/Lama2<dy-2J> PMID:15823249
- Lrfn2 (leucine rich repeat and fibronectin type III domain containing 2): Lrfn2<tm1.1Jaru>/Lrfn2<tm1.1Jaru> PMID:28604739
- Man2b1 (mannosidase 2, alpha B1): Man2b1<tm1Psa>/Man2b1<tm1Psa> PMID:16014715
- Mas1 (MAS1 proto-oncogene, G protein-coupled receptor): Mas1<tm1Bdr>/Mas1<tm1Bdr> PMID:9565612
- Mirc19: Mirc19<tm1.2Arte>/Mirc19<tm1.2Arte> PMID:23658634
- Nbea (neurobeachin): Nbea<Tg(GH1)240BNec>/Nbea<+> PMID:23153818
- Ncf1 (neutrophil cytosolic factor 1): Ncf1<tm1Shl>/Ncf1<tm1Shl> PMID:16847341
- Nell2 (NEL-like 2): Nell2<tm1Mho>/Nell2<tm1Mho> PMID:15094495
- Nhlrc1 (NHL repeat containing 1): Nhlrc1<tm1(KOMP)Vlcg>/Nhlrc1<tm1(KOMP)Vlcg> PMID:21882344
- Nrg1 (neuregulin 1): Nrg1<tm1Gne>/Nrg1<+> PMID:22378872
- Nrgn (neurogranin): Nrgn<tm1Sut>/Nrgn<tm1Sut> PMID:12097504
- Oprl1 (opioid receptor-like 1): Oprl1<tm1Hta>/Oprl1<tm1Hta> PMID:9707118
- Pde4b (phosphodiesterase 4B, cAMP specific): Pde4b<enu1H>/Pde4b<enu1H> PMID:26272049
- Ptn (pleiotrophin): Ptn<tm1Rau>/Ptn<tm1Rau> PMID:11414790; Ptn<tm1Rau>/Ptn<+> PMID:11414790
- Ptprd (protein tyrosine phosphatase receptor type D): Ptprd<tm1Yiw>/Ptprd<tm1Yiw> PMID:10856223
- Ptprt (protein tyrosine phosphatase receptor type T): Ptprt<m1Rgsc>/Ptprt<m1Rgsc> PMID:32938684; Ptprt<tm1Sata>/Ptprt<tm1Sata> PMID:32938684
- Ptprz1 (protein tyrosine phosphatase receptor type Z, polypeptide 1): Ptprz1<tm1Mno>/Ptprz1<tm1Mno> PMID:15689543
- Rgs14 (regulator of G-protein signaling 14): Rgs14<tm1Lex>/Rgs14<tm1Lex> PMID:20837545
- Rin1 (Ras and Rab interactor 1): Rin1<tm1Colc>/Rin1<tm1Colc> PMID:12574403
- Rnf19a (ring finger protein 19A): Rnf19a<Gt(OST244733)Lex>/Rnf19a<Gt(OST244733)Lex> PMID:26553645
- Ryr3 (ryanodine receptor 3): Ryr3<tm1Jms>/Ryr3<tm1Jms> PMID:10595520
- Shank2 (SH3 and multiple ankyrin repeat domains 2): Shank2<tm1.1Tmb>/Shank2<tm1.1Tmb> PMID:22699619
- Slc18a2 (solute carrier family 18 (vesicular monoamine), member 2): Slc18a2<tm1Mca>/Slc18a2<+> PMID:14980210
- Slc6a2 (solute carrier family 6 (neurotransmitter transporter, noradrenalin), member 2): Slc6a2<tm1Mca>/Slc6a2<tm1Mca> PMID:14980210
- Slc6a3 (solute carrier family 6 (neurotransmitter transporter, dopamine), member 3): Slc6a3<tm1Mca>/Slc6a3<tm1Mca> PMID:14980210
- Slc8a2 (solute carrier family 8 (sodium/calcium exchanger), member 2): Slc8a2<tm1(cre)Hssh>/Slc8a2<tm1(cre)Hssh> PMID:12818181
- Slitrk4 (SLIT and NTRK-like family, member 4): Slitrk4<tm1.1Jaru>/Y PMID:38736483
- Tcf4 (transcription factor 4): Tcf4<em1Bdph>/? PMID:29222403; Tcf4<em2Bdph>/? PMID:29222403; Tcf4<tm1Zhu>/Tcf4<+> PMID:27568567
- Tmod2 (tropomodulin 2): Tmod2<tm1Hzo>/Tmod2<tm1Hzo> PMID:12799133; Tmod2<tm2Hzo>/Tmod2<tm2Hzo> PMID:12799133
- Tsc2 (TSC complex subunit 2): Tsc2<tm1Djk>/Tsc2<+> PMID:18568033
- Tyrobp (TYRO protein tyrosine kinase binding protein): Tyrobp<tm1.1Viv>/Tyrobp<tm1.1Viv> PMID:15601948
- Wasf1 (WASP family, member 1): Wasf1<tm1Jsco>/Wasf1<tm1Jsco> PMID:17215396; Wasf1<tm2Jsco>/Wasf1<tm2Jsco> PMID:17215396
